intracellular calcium ion homeostasis
Xenopus laevis, Gene Ontology annotations

A homeostatic process involved in the maintenance of a steady state level of calcium ions within a cell.

Identifier: GO:0006874
Synonyms: cellular calcium ion homeostasis
Parent terms: is a intracellular monoatomic cation homeostasis; is a calcium ion homeostasis
Child terms with annotated genes: endoplasmic reticulum calcium ion homeostasis (4); mitochondrial calcium ion homeostasis (9)
Aspect: biological process
Evidence codes: IEA electronic annotation; ISS sequence or structural similarity

Genes annotated directly (2):
- gcm2.S (glial cells missing homolog 2 S homeolog): acts upstream of or within, ISS
- rgn.L (regucalcin L homeolog): acts upstream of or within, ISS

Genes annotated directly: acts upstream of or within, IEA (9):
- atp2c1.L (ATPase, Ca++ transporting, type 2C, member 1 L homeolog)
- atp2c1.S (ATPase, Ca++ transporting, type 2C, member 1 S homeolog)
- casr.S (calcium-sensing receptor S homeolog)
- cd40.L (CD40 molecule, TNF receptor superfamily member 5 L homeolog)
- cd40.S (CD40 molecule, TNF receptor superfamily member 5 S homeolog)
- ryr1.L (ryanodine receptor 1 (skeletal) L homeolog)
- ryr3.L (ryanodine receptor 3 L homeolog)
- stim2.S (stromal interaction molecule 2 S homeolog)
- tnfrsf11a.L (tumor necrosis factor receptor superfamily member 11a L homeolog)

Further genes annotated to more specific terms (13):
- smdt1.S (single-pass membrane protein with aspartate-rich tail 1 S homeolog)
- ccdc47.S (coiled-coil domain containing 47 S homeolog)
- ccdc47.L (coiled-coil domain containing 47 L homeolog)
- kcnk16.L (potassium channel, two pore domain subfamily K, member 16 L homeolog)
- pdzd8.S (PDZ domain containing 8 S homeolog)
- mcub.L (mitochondrial calcium uniporter dominant negative beta subunit L homeolog)
- tmco1.S (transmembrane and coiled-coil domains 1 S homeolog)
- mcu.L (mitochondrial calcium uniporter L homeolog)
- mcub.S (mitochondrial calcium uniporter dominant negative beta subunit S homeolog)
- smdt1.L (single-pass membrane protein with aspartate-rich tail 1 L homeolog)
- mcu.S (mitochondrial calcium uniporter S homeolog)
- letm1.L (leucine zipper-EF-hand containing transmembrane protein 1 L homeolog)
- letm1.S (leucine zipper-EF-hand containing transmembrane protein 1 S homeolog)
